regulation of Rap protein signal transduction (GO:0032487)
Mus musculus, miEAA, GO Annotations indirect mature

microRNAs (20):
- mmu-miR-301a-3p
- mmu-miR-130b-3p
- mmu-miR-106a-5p
- mmu-miR-20b-5p
- mmu-miR-5101
- mmu-miR-130a-3p
- mmu-miR-301b-3p
- mmu-miR-150-5p
- mmu-miR-19a-3p
- mmu-miR-291b-3p
- mmu-miR-93-5p
- mmu-miR-149-5p
- mmu-miR-17-5p
- mmu-miR-20a-5p
- mmu-miR-106b-5p
- mmu-let-7b-5p
- mmu-miR-297a-5p
- mmu-miR-19b-3p
- mmu-miR-721
- mmu-miR-181a-5p
